Transcription factor: ZNF521 (zinc finger protein 521)
Species: Homo sapiens
Database: ChEA3 tissue library, cervix
Content: genes co-expressed with the factor in samples of this tissue

Co-expressed genes (300):
RECK, C8orf48, CNRIP1, HPSE2, DIXDC1, HEPH, BRINP1, RSPO1, KCND2, CTSO, OLFML3, LUM, STON1, PCDHGA12, PAMR1, GNA14, CDO1, MMP2, FAP, DOK5, PCDHGB7, CCDC178, CTSK, TMEM132D, COL14A1,
VAT1L, TMEM35A, NLGN1, SELENOP, TCEAL7, TMEM200A, DCN, NDN, MGP, PTGDR, PCDHA6, SGIP1, PTN, SPON2, MAP1A, TMEM215, HOXD12, CTHRC1, SPHKAP, XG, LOC100421166, RP11-703I16.3, METTL24, LRFN5, PCDHGB4,
C1S, PCDHB5, DPP4, RP11-798K23.5, AKAP19, TMOD1, COL24A1, EMILIN1, LRCH2, PDZRN3, RBMXP4, PLPP4, HYDIN2, PKD2, PCDHGA3, ZNF454, GRIA3, TIMP2, EDA2R, FAM162B, ACSS3, TMEM252, SNAP91, USP9YP21, RNF144A,
KCNK2, PARVA, CYBRD1, PKIG, WNT2, TMEM204, PTGFR, STMN2, RXFP1, MTCL3, ZNF502, TCEAL2, ANGPTL2, BEND6, CPXM1, FRZB, SERPING1, PCDHGA11, MFAP4, SFRP1, ABCA6, MITF, RP13-565O16.2, PRRX1, GPNMB,
LRRC17, TBC1D3E, MRAS, NEFM, NAP1L3, PCDHB3, SNX9, CCL11, CALD1, HSPB2-C11orf52, GNG8, TENM4, ASTN1, ZEB1, DCAF12L2, LL0XNC01-240C2.1, CORO2B, HOXD13, CATSPERT, PNMA8B, CEMIP, PCDH18, HSPB6, CDK19, GTF2IP4,
RAB9B, TMSB15A, LRRN1, BCL2L10, MAPK10, ISLR, MAGEH1, PCDHGA4, ARHGAP24, EFEMP2, COL6A3, PCDHA3, MDK, ADAM33, ALDH1A2, FIBIN, KRTAP1-5, GOLGA6L5P, WT1, PDGFD, APPL2, PCDHGB2, KANK2, H2BW2, PCDHA7,
AMOT, CLIP3, COL1A2, NIPAL2, CNTNAP3P1, SGCD, C14orf132, THY1, SERPINF1, HSPB2, PBXIP1, ADGRL4, MEGF10, SPOCK1, FNDC4, ZMAT4, MXRA8, RP11-578F21.10, OLFML1, FMOD, ADCY8, KCNT2, PAM, MAGED4, PALLD,
IL17RD, PURG, MFAP5, PROS1, RND3, GPC6, EPS8, SSC5D, C1QTNF5, TPST1, CASP12, MAGED4B, ST8SIA2, POMC, ABCA9, UBL3, COL21A1, CDH11, C1R, AEBP1, NR2F2, TP53INP1, SLC40A1, MAN1A1, HSD17B14,
TEK, SULF1, THBS2, LRRN4CL, PCDHA2, PRR16, MOXD1, ALDH1A1, PRSS35, RASL12, GPRASP2, ATP5PBP5, FBLN5, RSPO2, IL33, TMEFF1, CYS1, MIMS2, SLC2A10, FGF7, CDH13, PDGFRA, HOXA13, NPR2, SRPX2,
HFM1, PTGES3P1, NR0B1, LOX, ADAMTS7, MYZAP, OR13E1P, SNCAIP, MEX3B, GTF2A1L, RET, PCDHGA2, BNC2, FAM131B, SPATA18, SAP30L, TCF21, SALL1, PLXDC2, LTBP2, COL6A2, GREM1, PCDHB7, TRPA1, BEX4,
KIAA1755, CNTN6, RBM24, CLIC4, RAB23, WBP1L, CHRM2, GSTA4, POSTN, RP11-137N23.1, KIDINS220, LIMS4, MAP6, DDAH2, FAM114A1, DNAI3, FBLN1, SERP2, MFGE8, F2R, VIM, UBE2D3P3, XPNPEP2, KIF3C, RP5-981L23.2,
CD248, C1QTNF7, PCDHGB3, MAGEL2, CXCL12, ZC2HC1A, LRRC66, CTTNBP2, RCAN2, SH3PXD2B, FYCO1, CLDN11, MKX, MSTN, CAMK1G, TMEM150C, MDFIC, FAM20A, CTSF, PLEKHA4, RHOQ, SNX30, MAP1B, COL6A1, ITM2B
